Expressed and completly repressed
Homo sapiens, Enrichr library Enrichr Users Contributed Lists 2020

Set type: gene lists contributed by users
Resource: https://maayanlab.cloud/Enrichr

Genes (225):
ADAMTS19, AGPAT3, AIM2, AJAP1, AKR1C1, AKR1C2, AKR1C3, AKR1C4, ALDH1A3, ANGPT1, ARHGAP22, ARHGAP39, ATOH8, ATP6V0A1, BASP1, BCR, BNC1, CABLES1, CCDC68, CCL28, CCSER1, CD69, CDCP1, CDK15, CDKN2A,
CDKN2B, CEACAM1, CEACAM5, CEACAM6, CEACAM7, CLDN11, COL4A6, COLEC10, CORO6, CPNE7, CPT1A, CPT1C, CPVL, CXCL1, CXCL2, CXCL3, CYP1B1, DCN, DDO, DMD, DNAJC18, DNER, DUSP23, DUSP4, ECHDC2,
EFNB2, EYA4, FAM162B, FAM184A, FAM50B, FAM89A, FENDRR, FHOD3, FOXG1, FOXL1, GATA2, GDNF, GLIS1, GLIS3, GLUL, GPR15, GREM1, GSTM1, GSTM5, GTSF1, HGF, HHEX, HNF4G, HS3ST1, HS3ST3A1,
HS6ST3, HSPA2, HTR7, IGFBP4, IGFN1, IL13RA2, IL24, IL6, IRS2, ITPRIPL1, KCNJ15, KLF4, KLHL26, LECT2, LHX8, LIPG, LONRF3, LPCAT2, LRIF1, LYPD6B, MAGEA10, MAGEA11, MAGEA3, MAGEA4, MAGEA6,
MAGEA8, MAGEA9, MAGEA9B, MAGEB1, MAGEB2, MAGEB4, MAPK10, MARCKS, MASP1, MBP, MICA, MICB, MSC, NALCN, NEFH, NETO2, NIPAL2, NMRAL1, NPTX1, NRK, NRP2, NT5E, NTSR1, OSTN, P2RX7,
PASD1, PCBP3, PCYT1B, PLCXD3, PLD6, PLTP, PNMA5, POPDC1, POPDC3, POU3F2, PRSS23, PSG1, PSG3, PSG4, PSG6, PSG7, PSG8, PSG9, PTGER3, PTGER4, RAC3, RIMS2, RP1, RPP25, RUNDC3B,
RUNX1T1, SERPINB7, SERPINB9, SH2D4A, SH3BGR, SIPA1L2, SKAP2, SLC10A4, SLC17A9, SLC1A2, SLC8A1, SLITRK5, SPAG6, SPP1, SPRY4, SSX1, SSX2, SSX2B, SSX3, SSX4, SSX4B, SSX5, SSX6P, SSX7, SSX8P,
SSX9P, ST8SIA4, STEAP1, STEAP1B, SULT1B1, SUPT3H, SYNPO2, TBX2, TBX20, TEC, TEX15, TFAP2C, THEMIS2, TKTL1, TNFRSF10A, TNFRSF10B, TNFRSF10C, TNFRSF10D, TOM1L1, TRPV2, TSPAN15, TWIST1, UCHL1, USP44, VCAM1,
XIST, ZEB2, ZFYVE28, ZNF117, ZNF121, ZNF296, ZNF382, ZNF486, ZNF490, ZNF493, ZNF506, ZNF595, ZNF600, ZNF679, ZNF708, ZNF716, ZNF718, ZNF722, ZNF726, ZNF728, ZNF732, ZNF735, ZNF804A, ZNF880, ZNF90
